GO term: glial cytoplasmic inclusion
Species: Homo sapiens
Database: Gene Ontology annotations
Description: Non-membrane-bound cytoplasmic inclusions composed of 10-40 nm granule-coated fibrils. These inclusions have an abnormal accumulation of alpha-synuclein protein and are found in association with multiple system atrophy.
Identifier: GO:0097409
Synonyms: GCI
Parent terms: is a inclusion body
Aspect: cellular component
Evidence codes: IDA direct assay

Genes annotated directly (1):
- FBXO7 (F-box protein 7): located in, IDA (part of cerebellum; part of substantia nigra; part of caudate-putamen) PMID:23656991
